# intracellular nitric oxide homeostasis

Organism: Mus musculus
Source: Gene Ontology annotations
Aspect: biological process
Evidence codes: IEA electronic annotation; IMP mutant phenotype; ISO sequence orthology

A homeostatic process involved in the maintenance of a steady state level of nitric oxide within a cell.

Genes annotated directly (3):
- Cav1 (caveolin 1, caveolae protein): acts upstream of or within, IMP PMID:12177436
- Adnp (activity-dependent neuroprotective protein): involved in, ISO; IEA
- Bloc1s6 (biogenesis of lysosomal organelles complex-1, subunit 6, pallidin): acts upstream of or within, IMP PMID:12485443

Identifier: GO:0033484
Synonyms: cellular nitric oxide homeostasis
Parent terms: is a intracellular chemical homeostasis
